# PMC7117665-ppat.1008407.s008.xlsx-Up-regulated Vs DeltaNS1-GENE NAME

Organism: Homo sapiens
Source: Enrichr library Rummagene signatures
Set type: gene sets mined from supplementary tables of open-access papers
Resource: https://rummagene.com/

Labelled up (14):
IFIT1B, ARMC5, IRF7, TIPARP, IRX5, NFE2L3, ZNF296, CCL2, CYP1B1, IFIT1, SIPA1L2, EREG, GNRH1, TLE4

Study: PMC7117665
